Organism: Homo sapiens
Source: Enrichr library PFOCR Pathways 2023
Set type: genes read from a pathway figure of a published paper
Resource: https://pfocr.wikipathways.org/

Genes (9):
- RUNX3 (RUNX family transcription factor 3)
- RAF1 (Raf-1 proto-oncogene, serine/threonine kinase)
- CAT (catalase)
- PPARA (peroxisome proliferator activated receptor alpha)
- OGG1 (8-oxoguanine DNA glycosylase)
- SNAI1 (snail family transcriptional repressor 1)
- PTEN (phosphatase and tensin homolog)
- STAT3 (signal transducer and activator of transcription 3)
- SOCS3 (suppressor of cytokine signaling 3)

Gene set: PMC5354803 F5
Study: PMC5354803
